Organism: Homo sapiens
Source: Gene Ontology annotations
Aspect: biological process
Evidence codes: IMP mutant phenotype

Genes annotated directly (2):
- PDP1 (pyruvate dehydrogenase phosphatase catalytic subunit 1): involved in, IMP PMID:15855260
- PDPR (pyruvate dehydrogenase phosphatase regulatory subunit): involved in, IMP PMID:38062777

GO term: positive regulation of pyruvate decarboxylation to acetyl-CoA
Any process that activates or increases the frequency, rate or extent of the chemical reactions and pathways resulting in the formation of acetyl-CoA from pyruvate. In most organisms, this pathway links glycolysis to the TCA cycle, by a series of three reactions carried out by a multisubunit complex called the 'pyruvate dehydrogenase complex', even though pyruvate dehydrogenase activity describes only one of those reactions.
Identifier: GO:0140176
Parent terms: is a regulation of pyruvate decarboxylation to acetyl-CoA; is a positive regulation of acetyl-CoA biosynthesis
Regulates: positively regulates pyruvate decarboxylation to acetyl-CoA
